FGF16 (Homo sapiens): relations recorded in MSigDB transcription factor motif sets

FGF16 has its expression controlled by ATP12A; GATA4; HNF1A; HNF4A; LMO2; MEIS1; MYB; PITX2; SMAD4; TFAP4.